Organism: Caenorhabditis elegans
Source: Alliance of Genome Resources disease annotations
Evidence codes: IEA electronic annotation

Associated genes (1):
- aap-1 (SH2 domain-containing protein): implicated via orthology, IEA based on PIK3R1 (Hsa)

Disease: immunodeficiency 36
A combined T cell and B cell immunodeficiency characterized by infantile or childhood onset of recurrent bacterial respiratory tract infections, lymphoproliferation, variable antibody deficiency (sometimes with hyper IgM), chronic viral infection (EBV, CMV), and autoimmunity that has material basis in heterozygous mutation in the PIK3R1 gene on chromosome 5q13.
Identifier: DOID:0111949
Synonyms: activated phosphoinositide 3-kinase delta syndrome 2; activated PI3K-delta syndrome 2; APDS2; IMD36; immunodeficiency-36 with lymphoproliferation
Parent terms: is a autosomal dominant disease; is a combined T cell and B cell immunodeficiency
